Set: Vaccinia virus Ankara Host range protein
Species: Homo sapiens
Database: Enrichr library Virus-Host PPI P-HIPSTer 2020
Set type: human proteins that interact, or are predicted to interact, with a virus or viral protein
Resource: http://phipster.org/

Genes (259):
ANKRD55, ANKRD20A1, ASAP2, TUBA1A, TONSL, ACAP1, GRK5, ASB9, NFKBIZ, ANKRD24, YWHAH, ANKRD53, ANKRD33B, PAK2, ANKIB1, ANKRD1, RELA, ABTB2, POTEJ, ANKRD61, PPP1R27, NFKB2, POTEA, ANKRD36B, ANKRD34A,
MYO16, PPP1R12B, ANK2, UACA, FN1, NFKBID, TRANK1, ANKRD50, CASKIN1, CAMTA1, ANKS3, ANKMY2, ANKS1B, ASB6, GABPB2, POTEB2, ANKRD46, ANKDD1B, ANKRD26, ANKRD11, ABTB3, STK24, ANKRD30A, ESR1, SOWAHD,
MIB2, PPP1R16A, ANKRD33, NOTCH3, POTEE, PRKACA, ANKRD36, TUBB, MPHOSPH8, MTPN, GAK, ANKHD1, EGFR, KANK2, POTEH, DGKZ, ANKRD29, RIPK4, ASB18, ANKRA2, SOWAHB, GLS, ASB16, ASB8, ANKRD44,
PPP1R13B, CLIP4, ANKRD30B, CASP3, MAPK1, ANKRD37, A8MQB9, STAT3, ANKRD60, HACE1, FEM1C, ANKRD6, TANC1, ANK3, ANKRD65, ANKRD7, GSK3B, PPP1CC, TRPA1, RNASEL, ANKRD20A8P, TRIM28, INVS, ESPNL, ANKRD2,
ASB12, ANKRD34B, OSBPL1A, UBC, DZANK1, MIB1, GRB2, ANKK1, AGAP1, ANKRD39, TNKS, ACAP3, KANK1, ANKS1A, LILRB1, APP, GIT2, ANKRD20A3P, ASB13, A8MYG8, ASB1, ANKRD16, CASKIN2, MAPK8, ANK1,
GABPB1, TRPC5, ANKRD17, POTEC, ANKFY1, ANKRD20A5P, CTTNBP2, POTEB, NFKBIA, POTEI, NOTCH2, MAP3K11, STAT1, NFKBIL1, RFXANK, ANKRD20A2P, POTEG, TUBB2A, ILK, SFN, ANKRD66, CLPB, ANKRD18B, TRPC6, ANKRD20A4P,
FANK1, TNNI3K, OXSR1, SNCAIP, NOTCH1, TUBB4B, ANKRD10, CDKN2D, ASB4, GPANK1, FEM1A, MAP3K19, KIDINS220, YWHAB, YWHAE, ANKLE1, ASB10, DAPK1, ASAP3, ANKS6, CDKN2C, ASPG, BARD1, ANKRD22, TRPV5,
ASB11, YWHAG, CASP7, ANKRD31, YWHAQ, ARHGEF4, TRPV2, ASB2, NFKBIB, ANKAR, ANKRD26P1, ANKRD19P, ANKEF1, ESPN, TUBA1C, ANKRD28, ANKDD1A, NFKB1, CDKL2, SHANK3, PLA2G6, B2M, TRPC1, BCOR, KANK3,
BRCA1, ANKRD23, ASB7, SRC, PPP1R16B, ATM, TP53, MAP3K10, ANKRD42, CDK6, ASB3, TNKS2, CDK1, POTEF, BCL3, HIPK1, ANKRD54, HSPA8, TANC2, ANKRD35, DGKI, ASB5, ANKRD49, CSNK2A1, SHANK1,
NOTCH4, BAG3, ZDHHC17, FEM1B, EHMT2, MAPK3, TEX14, ANKRD63, ZDHHC13, ASB15, BANK1, PPP1CA, USH1G, POTED, VCAM1, CDKN2B, PSMD10, ANKRD52, ANKRD36C, POTEM, ANKRD27, ANKRD34C, ANKRD62, RAI14, GLS2,
ASAP1, ACAP2, TRPV6, ANKS4B, CDKN2A, YWHAZ, EHMT1, ASB14, PPP1R12A
